ANHX (anomalous homeobox)
Homo sapiens, ChEA3 tissue library, skin

Content: genes co-expressed with the factor in samples of this tissue

Co-expressed genes (300):
REG1A, KLF2P3, SPAG11A, RP5-1014O16.1, TSPY1, CLUHP1, TNP2, RP5-1014O16.9, UBQLN1P1, CTD-2358C21.2, RP11-88L20.1, CTA-369K23.1, COX6B1P2, AC016696.1, WFDC9, RP4-630C24.1, TSPY13P, RP11-627K11.5, RP11-81A1.8, PROP1, IGHD3-16, RBMY2XP, RPS12P10, IGHV1OR16-1, ENPP7P9,
RP11-529A4.12, OPN1LW, ARAFP1, AC005626.3, RP11-232A1.2, MTCO1P52, FEM1AP4, FOXI2, OR2A12, ASB10, RP11-131M6.3, VENTXP7, RP11-399L7.3, RP11-688D15.2, OR8I1P, CAPNS1P1, AP005242.1, AC079325.6, FKBP4P8, RP11-1379J22.7, CTC-369M3.1, C7orf33, RP1-13D10.2, REG3A, SLC25A20P1,
MTCO2P32, RP11-775E10.1, MARK2P14, RP11-8L8.1, RP11-393N21.1, OR5G1P, HBBP1, OR4A13P, CELA1, SAGE4P, MEP1AP4, SIGLECL1, RP11-386M24.5, TRPC6P1, RTP1, IL31, RP11-632K21.6, IRF5P1, RP5-1025A1.2, RP11-294C11.7, TBATA, OR10D5P, RP11-598O8.1, RP11-203M5.6, RP11-747H12.1,
TSPY11P, FGF21, PABPC1P8, MTCO1P30, RP11-597A11.3, RPS29P26, CTC-422A18.1, OR5J1P, CEACAM20, RPL6P5, GPR139, RP11-548K12.5, MRPS16P2, AC017028.1, SBK3, AP000889.1, OR1P1, OR2T7, RP1-202I21.3, PGBD4P1, GP9, WASF1P1, AC026369.1, DUX4L52, SIGLEC28P,
OR2M5, CD177P1, RP11-432M8.5, MMP26, ATP5F1AP4, AF146191.8, LCNL1, CICP8, OR5B2, TRPC7, DMP1, ZNF847P, USP17L11, MTND4P2, CACNG3, NXPE2P1, CICP24, GRPEL2P3, RP11-438O11.1, IGHVIV-44-1, SLC29A4P2, CRIPTOP5, RP11-146P2.1, LL22NC03-23C6.15, CH507-9B2.2,
LL22NC03-84E4.13, RP11-14I2.2, NANOS2, KRT18P16, OR8D4, AC136616.3, NBPF21P, SRMP1, OR10C1, TSPY8, RP11-419N10.5, CDC14C, IGKV2-23, USP17L10, RP11-670N15.2, MOXD2P, YBX1P5, OR13A1, PRR23D1, CEACAMP5, ABHD17AP8, RP3-406A7.1, RP11-147B8.4, NDUFA3P6, OR8K2P,
CICP17, TUBA5P, RP11-12A20.8, RP3-369A17.2, CTRB1, IMMP1LP3, OR2L9P, SALL1P1, DUX4L16, PHB1P20, Z95704.3, GPR152, OR5T2, RP11-478C6.1, CH507-254M2.6, TKTL2, PRR23D2, ATP6V1G1P2, MC3R, IGHV3-76, PTBP1P, OR56A4, RP11-432M8.21, VN1R32P, RP11-361M10.3,
CTC-260E6.7, RP11-310K10.1, TLR9, RP11-504E21.1, CDK2AP2P2, AC026150.6, FAM90A24, CTB-60E11.11, AC018865.5, SPANXN1, CACNG2, RP11-321E2.6, HTR3C, SIX6, AC006335.6, ITIH1, NPAP1P7, RP11-665E10.1, KRT125P, CLUHP5, RP11-432M8.4, IGKV1D-37, RP11-812E19.12, PPP1R10P1, LINGO4,
CTD-2267D19.7, GABRB2, RP1-298M8.1, RP11-1236K1.8, RP11-1315F8.2, OR6Y1, RP11-960H2.1, CDY2B, TTTY25P, RBMY1A1, IGKV2D-14, CTD-2557P19.4, NBEAP1, GLDCP1, OPALIN, OR2AE1, RNASEH1P1, TRBV15, C20orf173, OR7E93P, CT476828.21, CT476828.5, CIB3, ARF1P1, KCNK10,
REG3G, RP11-40B20.1, TSPY12P, OR52Y1P, HEATR9, TUBB7P, IL25, RP11-91K8.4, RP11-45H22.1, CDY7P, REG4, AC018712.2, RP11-472G23.3, CA5AP1, RHO, RP11-368M16.6, NXPH3, OR5AN2P, AC079780.3, RP11-92C4.4, MRPS31P1, RP11-293F5.8, OR3B1P, MUC2, HNRNPA1P9,
ANKRD60, CCDC87, RP11-567B20.2, HNRNPA3P5, OR7E96P, OR5AP2, CKS1BP5, RP11-97I14.1, MESP1, RP11-1100L3.4, GOLGA8Q, CNBD1, HTR6, OR13Z1P, RP11-134E15.1, PRSS29P, RP11-441G8.1, RP11-274J2.1, RETNLB, AC109344.1, ATG3P1, ISM2, AC114755.3, OPN4, RP11-368J21.4,
FAM27E4, RP11-449D8.3, ALOX15P2, RP11-429O2.1, ARHGAP23P1, AC117947.1, OR2V1, ZNRF2P2, RP11-632K20.6, RP11-986E7.2, NDUFA3P3, BPIFA4P, RP11-452D2.2, FLRT1, RP11-192B18.1, EVX1, SHC2, PGA4, USP17L18, ZSWIM5P2, MAGEB6, AC243790.1, RP11-420K14.2, CBLN2, RP11-3K16.1
